GO term: ferric-chelate reductase activity
Species: Candidozyma auris
Database: Gene Ontology annotations
Description: Catalysis of the reaction: 2 Fe3+-chelate + electron donor = 2 Fe2+-chelate + electron acceptor.
Identifier: GO:0000293
Synonyms: ferric chelate reductase activity; iron chelate reductase activity
Parent terms: is a ferric iron reductase activity
Aspect: molecular function
Evidence codes: IEA electronic annotation

Genes annotated directly (1):
- B9J08_000418: enables, IEA
